autosomal dominant intellectual developmental disorder 44
Mus musculus, Alliance of Genome Resources disease annotations

An autosomal dominant intellectual developmental disorder that has material basis in an autosomal dominant mutation of the TRIO gene on chromosome 5p15.2.

Identifier: DOID:0070074
Synonyms: autosomal dominant intellectual developmental disorder 44 with microcephaly; autosomal dominant mental retardation 44; autosomal dominant non-syndromic intellectual disability 44; Mercer-Ba syndrome; MICROGNATHIA-RECURRENT INFECTIONS-BEHAVIORAL ABNORMALITIES-MILD INTELLECTUAL DISABILITY SYNDROME; MRD44
Parent terms: is a autosomal dominant intellectual developmental disorder
Evidence codes: IEA electronic annotation

Associated genes (1):
- Trio (triple functional domain (PTPRF interacting)): implicated via orthology, IEA based on TRIO (Hsa)
